Relations of Homo sapiens CCDC38 in MSigDB transcription factor motif sets, through Pathway Commons

CCDC38 has its expression controlled by ESRRA.